# NPNT

Organism: Homo sapiens
Source: miEAA, miRTarBase mature

microRNAs (22):
hsa-miR-106a-5p, hsa-miR-106b-5p, hsa-miR-1323, hsa-miR-17-5p, hsa-miR-192-5p, hsa-miR-20a-5p, hsa-miR-20b-5p, hsa-miR-325, hsa-miR-3609, hsa-miR-378a-3p, hsa-miR-3923, hsa-miR-425-5p, hsa-miR-4661-3p, hsa-miR-4796-3p, hsa-miR-494-3p, hsa-miR-510-3p, hsa-miR-519d-3p, hsa-miR-526b-3p, hsa-miR-548ah-5p, hsa-miR-548o-3p, hsa-miR-5689, hsa-miR-93-5p
